# tachykinin receptor signaling pathway

Organism: Rattus norvegicus
Source: Gene Ontology annotations
Aspect: biological process
Evidence codes: IBA biological aspect of ancestor; IEA electronic annotation; ISO sequence orthology

A G protein-coupled receptor signaling pathway initiated by tachykinin binding to its receptor on the surface of a target cell, and ending with the regulation of a downstream cellular process. Tachykinin is a short peptide with the terminal sequence (Phe-X-Gly-Leu-Met-NH2).

Genes annotated directly (6):
- Grk2 (G protein-coupled receptor kinase 2): involved in, ISO
- Grk5 (G protein-coupled receptor kinase 5): involved in, ISO
- Tac1 (tachykinin, precursor 1): involved in, IEA; IBA; ISO
- Tac3 (tachykinin precursor 3): involved in, IEA
- Tac4 (tachykinin precursor 4): acts upstream of or within, ISO | involved in, IBA; ISO
- Tacr1 (tachykinin receptor 1): involved in, IEA; ISO

Further genes annotated to more specific terms (3):
Gnaq, Tacr2, Tacr3

Identifier: GO:0007217
Synonyms: tachykinin signalling pathway
Parent terms: is a G protein-coupled receptor signaling pathway
Child terms with annotated genes: phospholipase C-activating tachykinin receptor signaling pathway (6)
